Organism: Homo sapiens
Source: Enrichr library Rummagene transcription factors
Set type: gene sets mined from supplementary tables of open-access papers
Resource: https://rummagene.com/

Genes (74):
ACP1, AMD1, AOC2, CBR4, CDC25A, CS, CWC27, DCTPP1, DHODH, DLAT, ELOVL6, ENOPH1, FANCL, FXN, GLOD4, GYS1, IDH3A, KARS1, LARS2, MCAT, MCCC2, METTL2A, METTL2B, MLYCD, MRM3,
MTHFD2, NAT10, NDUFA9, NDUFAB1, NUP160, NUP37, NUP88, OXSM, PAICS, PDSS1, PIM3, PLK1, PNPT1, POLR1D, POLR1H, POLR2A, PPAT, PPM1G, PRDX3, PTGES2, PTGES3, PUS1, RCL1, RFC5, RPIA,
RPUSD4, SDHB, SHMT2, SLC18A2, SLC25A10, SLC25A15, SLC25A19, SLC25A3, SLC37A4, SLC5A6, SLC6A5, SORD, STK26, TFB1M, TGDS, TKFC, TRMT11, TRMU, TUFM, UBE2D3, UBE2N, UBE2NL, ULK3, UQCRC2

Gene set: PMC3807112-srep03041-s5.xls-Genes In HMR Pos corr-Ensembl Gene ID NR4A1
Study: PMC3807112
